nicotinate transport
Macaca mulatta, Gene Ontology annotations

The directed movement of a nicotinateacetate into, out of or within a cell, or between cells, by means of some agent such as a transporter or pore.

Identifier: GO:2001142
Parent terms: is a monocarboxylic acid transport; is a nitrogen compound transport
Aspect: biological process
Evidence codes: IBA biological aspect of ancestor; IEA electronic annotation

Genes annotated directly (2):
- SLC22A13 (solute carrier family 22 member 13): involved in, IBA; IEA
- SLC5A8 (solute carrier family 5 member 8): involved in, IEA
